PMC9538974-JCB 202111137 TableS3.xlsx-AD16 EX527 Up Genes GO BP-Unnamed 153
Homo sapiens, Enrichr library Rummagene signatures

Study: PMC9538974
Set type: gene sets mined from supplementary tables of open-access papers
Resource: https://rummagene.com/

Labelled up (13):
AGFG2, SCN9A, MAN2A1, GCN1, PRELID2, TP53BP2, CAP1, POLG, CYGB, KLF11, ACSL3, SCRN1, PPFIBP1
